# Gill_arch

Organism: Homo sapiens
Source: Enrichr library Jensen TISSUES
Set type: genes or proteins expressed in a tissue or cell type
Resource: http://tissues.jensenlab.org/

Genes (19):
- EYA1 (EYA transcriptional coactivator and phosphatase 1)
- FGF3 (fibroblast growth factor 3)
- FGF8 (fibroblast growth factor 8)
- FOXI1 (forkhead box I1)
- FOXI2 (forkhead box I2)
- HOXD4 (homeobox D4)
- LNPK (lunapark, ER junction formation factor)
- NEUROD1 (neuronal differentiation 1)
- NEUROG1 (neurogenin 1)
- NEUROG2 (neurogenin 2)
- PAX2 (paired box 2)
- PAX3 (paired box 3)
- PAX8 (paired box 8)
- PCNP (PEST proteolytic signal containing nuclear protein)
- PHOX2A (paired like homeobox 2A)
- PHOX2B (paired like homeobox 2B)
- SIX1 (SIX homeobox 1)
- SIX4 (SIX homeobox 4)
- STOX1 (storkhead box 1)
